Organism: Homo sapiens
Source: HumanCyc, ConsensusPathDB

Genes (4):
CHST14, CHST15, DSE, UST

Pathway: dermatan sulfate biosynthesis (late stages)
